Organism: Drosophila melanogaster
Source: Alliance of Genome Resources disease annotations
Evidence codes: IEA electronic annotation

Associated genes (3):
- Pcyt2 (Phosphocholine cytidylyltransferase 2): implicated via orthology, IEA based on PCYT1A (Hsa)
- Pcyt1 (Phosphocholine cytidylyltransferase 1): implicated via orthology, IEA based on PCYT1A (Hsa)
- Seipin (seipin): implicated, CEA (Seipin<null>) PMID:21533227; CEA (Seipin<null>) PMID:24807223; CEA (P{GD3208}unspecified) PMID:24807223

Further genes annotated to more specific terms (3):
- SREBP (Sterol regulatory element binding protein)
- Agpat2 (1-Acylglycerol-3-phosphate O-acyltransferase 2)
- Agpat1 (1-Acylglycerol-3-phosphate O-acyltransferase 1)

Disease: congenital generalized lipodystrophy
A lipodystrophy that is characterized by extreme scarcity of subcutaneous fat, muscular hypertrophy, fatty liver, hypertriglyceremia and metabolic complications including insulin resistance.
Identifier: DOID:0050585
Synonyms: Berardinelli Seip congenital lipodystrophy; Berardinelli Seip syndrome; Berardinelli syndrome; Brunzell syndrome; Brunzell syndrome (with bone cysts); congenital generalized lipodystrophies
Parent terms: is a autosomal recessive disease; is a physical disorder; is a complete generalized lipodystrophy
Child terms with annotated genes: congenital generalized lipodystrophy type 1 (2); congenital generalized lipodystrophy type 2 (2)
